# Fanconi anemia complementation group Q

Organism: Saccharomyces cerevisiae S288C
Source: Alliance of Genome Resources disease annotations
Evidence codes: IEA electronic annotation

A Fanconi anemia that has material basis in compound heterozygous mutation in the ERCC4 gene on chromosome 16p13.

Associated genes (1):
- RAD1 (ssDNA endodeoxyribonuclease RAD1): implicated via orthology, IEA based on ERCC4 (Hsa)

Identifier: DOID:0111093
Synonyms: FANCQ
Parent terms: is a autosomal recessive disease; is a Fanconi anemia
